Organism: Homo sapiens
Source: Harmonizome dataset GeneSigDB Published Gene Signatures
Set type: PubMedID
Association: gene-PubMedID associations by PubMedID of publication reporting gene signature
Measurement: association by data aggregation

Genes (167):
GABBR2, COL15A1, PPM1D, ME1, SRPX2, MEST, RNF144A, DCLK1, PDZRN3, ARL6IP1, HSD17B6, FAM168A, SSBP2, ACSL4, CTPS1, PCDH7, USP14, OAT, IDI1, STK39, CREB3L1, SQLE, SIPA1L1, IMPDH1, ATP6V1E1,
ANXA3, UST, COL6A1, GLRX, NMT2, C1D, PLP1, CD44, AKR1B10, LIMCH1, SLC11A2, PLXNC1, EMP1, JAG2, ID2, IGFBP3, CITED2, B4GALT1, NAE1, SRSF2, DHRS3, HMGCR, ADGRG6, NT5E, CA9,
RASSF2, ADAM19, SLC3A2, CD58, DKK1, ZNF45, HAGH, UCHL3, IPO5, CYP17A1, CYB5A, TFRC, COX16, NEFH, PAIP1, DDX21, TMEFF1, ADORA2B, CXADR, IDH1, TEK, BAMBI, PRKX, HSPA9, IL18,
ALDH3A2, CLEC11A, WASHC5, EIF3F, DPP4, PLPP3, ATP11A, PLLP, SLC31A2, PNMA2, SLC1A1, AFG3L2, SC5D, NPR3, CREB3, TXNRD1, CFI, PAICS, TNFAIP2, PSMD14, RARRES1, SPARCL1, CLU, EEF1E1, CCDC69,
COL6A3, DLAT, CHST7, GGH, SLC26A2, C7, SNRPA1, F10, CDC42EP3, ALDH1A3, EIF2S3, NEDD8, CPZ, SLC25A4, SERPINF1, VCAM1, TXNDC9, ZFP36L1, KDSR, SERPING1, IRAK3, CDKN2C, RPS2, TAF15, PDCD2,
NT5C2, TSPAN8, MTX2, SWAP70, MME, QDPR, RGS10, PIK3C3, AOX1, LTBP1, ADARB1, CBR1, MGP, MSMO1, RAPGEF4, GDF15, CD200, NSMAF, MAP3K8, NQO1, TP53I11, PLA2G7, SLC31A1, LETMD1, PMM2,
PSMD7, LEPROTL1, NPPB, HK2, PDGFA, HMGCS1, CD34, NUTF2, CASP1, WNT5A, MYO10, CTDSPL, DSP, LONP1, LYST, UCHL1, LUM

Set: 12734205-TableS5
Study: PMID:12734205
Link: http://genesigdb.org/genesigdb/signaturedetail.jsp?signatureId=12734205-TableS5
